Set: superficial stratum of r8Tr
Species: Mus musculus (genes given as human orthologs)
Database: Harmonizome dataset Allen Brain Atlas Adult Mouse Brain Tissue Gene Expression Profiles
Set type: tissue
Association: gene-tissue associations by differential expression of gene across tissues
Measurement: gene expression by in situ hybridization

High expression (544):
CHRNG, ZKSCAN2, GXYLT1, TUBE1, HIGD1A, CORO6, MDGA2, ASPG, JAKMIP2, CENPL, TPMT, TIMM17A, SMARCA2, BNIP3, PAX8, TRIM37, DUSP28, SYNE4, C5orf47, STPG3, GP2, TAS1R3, FBXO24, SART1, MYO1A,
NAT10, VARS2, KLHL40, TBP, TEN1, PTGFR, SHLD2, ECI2, DCLRE1A, INTS2, SPICE1, HIKESHI, POLM, ASXL2, ATP9A, CDKN2AIP, SCN4A, IMPG2, SMIM19, POLD3, RHOT1, GSC, TNNI2, MAT1A, ING5,
CBX1, CACNA2D4, TACR2, SEMA5B, HAL, MICU3, GEN1, NR1H2, LRP12, CBLIF, INTS6L, FMO4, RILP, NAT9, ZNF585A, CCDC68, ANKRD16, THG1L, NUP54, IFFO1, NSD1, NDUFA12, TLCD3B, DDA1, TROAP,
ALKBH6, ANKRD13C, OSGEPL1, SLC60A2, RAB38, PROX2, GUCA2A, HOXB5, PTPN7, NR1I3, FAM171A2, DPP9, ZUP1, SLC45A4, PNKD, POC5, MAPK6, FBXO5, RTP1, ZCWPW2, EVI2A, CYP2R1, LPCAT2, NUBP1, LGMN,
FAM151B, MISP, RARRES1, NEK4, FYTTD1, TNNI1, CARD19, DDX25, ANKRD9, CPN2, GHRH, PCDHB2, SCRT1, CNFN, RNF208, TRMT2B, PIGO, RAB32, TCAF2, KHDC4, PTRH1, HMGXB4, EVPL, MRPL45, NARS1,
LRRIQ3, GNE, STK35, ELMOD2, CDH7, SPATC1L, IKZF4, IL21R, SCFD2, TAF1B, ABCF2, SH2D4A, CAMTA1, ADAM7, GPAA1, LYSMD2, QTRT2, DCAF10, CLUH, FUT7, PLCD4, TLK2, RASSF10, JMJD6, GABPB1,
ULK1, DLX3, SMCR8, E2F4, REN, ADAMTS5, HOXA2, DHX38, ESRP2, CDNF, TBX20, AK8, ADAM32, ARSI, MPP1, LYZL6, SFMBT2, TIMM21, CCDC102A, SNRPD1, HSP90AB1, ZNF511, GEMIN7, GMNN, ENGASE,
ERBB3, MORC4, TTC33, CDX2, ITGB1BP2, CPVL, TFAP2A, GLIS2, TBC1D2, BACC1, EAF1, FARSA, CST9L, ELOA, P2RX3, KBTBD11, RALGPS1, KCNAB3, TBCB, CBX3, CCL1, AASS, CTR9, DCAF15, UBE4B,
GK2, RYR2, ZNF551, GHITM, CNOT11, LITAF, RABEPK, SNPH, OR2T8, KIF6, SLC34A1, EIF4B, CCR7, CHP2, HOXC6, ZNF280C, TMEM25, UGT2A3, SHROOM2, CFAP300, C1orf216, FNDC7, LOC100652824, ZNF444, UBTD1,
GBF1, MIDEAS, LOC100129361, PRRG2, GPR63, HORMAD2, CCDC87, HSD17B7, EZH2, CAMK2G, TSHZ1, CREB3L1, NIPAL1, ELMOD3, PPP2R5E, ALMS1, EP400, TRAPPC2L, PLA2G12A, KNOP1, TDP2, PCDHB11, EHMT2, GIMAP1-GIMAP5, SPIRE2,
SIT1, MCF2, MUM1, ARPC1B, IGFBP7, PCDHB5, SEC14L4, UBQLN1, ERMARD, PRKD1, TMEM242, FBLN7, GUCD1, SERTAD3, RGS10, LRIG2, ELAC2, POM121L2, NOD1, GAS2, PKLR, KCNJ13, IL12RB2, TNS4, CIAO1,
MFSD8, CMC1, ZBTB37, CHRNA1, KAT2B, CITED1, ZNF764, B3GALT5, TRAF3IP3, GPR21, H2BC18, SURF1, TTI2, GNA13, TRPM2, CNTD1, ZNF438, ZNF8, FAM169A, KRT31, TMPRSS5, TENT4B, AMOTL2, FAF1, SLC40A1,
PSTK, ADAMTS20, F2RL2, AANAT, TBC1D12, GABRA2, PSMD6, FBXO7, PRELID3A, HECTD1, RASSF4, TASL, IQCF5, THEM6, POLR1E, KARS1, PPP4R1, ASB6, MBD1, COX11, HSD17B1, STARD13, PLIN4, KCNA1, KRT222,
SLC44A1, PEX10, ZC3HAV1L, S100A5, SERPINB1, PTHLH, IFT172, LGI2, PLPP4, VTA1, GPR18, RNF157, COPS7B, AGPS, PAQR9, FLVCR2, MRM1, OTOA, FBXO31, PDE1C, SLC46A1, NAP1L2, CLDN17, POFUT4, MLXIP,
AGTRAP, ZKSCAN1, ERBB2, GSTCD, ARHGAP17, NKIRAS2, PFKFB3, CDCA5, MTUS2, REPS1, ENPEP, PRKCQ, TERF1, CAMKMT, TERB2, MED20, NECTIN4, MBNL1, ACR, CSNK1G2, GLUD1, BOLA3, BARX1, EMILIN1, SLC39A4,
ZNF212, CCR5, PTTG1, TLR7, ACOX2, ADAM9, OR1N2, CEP290, HPD, TMED5, ASAH2, IL17D, HOXC4, CCDC59, TPRA1, DNAJA1, SSPOP, STAT5A, FDXACB1, VWA5B2, CCDC120, CTSE, TSEN54, C16orf54, BICD2,
SKP1, EIF4ENIF1, KIRREL1, EIF1AY, ZNF646, ARL6IP6, ACTR10, TCF7L1, SCUBE3, ZNF354C, WDR81, NPPC, ACBD6, KRT13, AFF3, PHOSPHO1, TTC9, TSC1, STIP1, TGFBRAP1, ADRM1, KRT81, RAB19, TMEM65, SLC25A10,
KLF8, RSPO4, OR13G1, SLC38A9, CNNM3, HAPLN4, CMPK2, LYG1, PPHLN1, H2AZ1, FAM111A, SLC9A1, URGCP, HOXB6, NKRF, CTSK, RNASE11, TOMM40, CHD6, GJA8, STAR, ZNRF2, SPATA9, ATP23, SERINC1,
IKZF1, HSPB2, BRICD5, HOXA5, NCS1, KLC2, CCT2, GPANK1, BCL7B, SLC22A8, NIPA1, FTSJ1, SGCA, CYBC1, REEP4, PODN, NLRP10, FOXI2, SEPTIN14, CHCT1, TXLNG, RBM12, CLGN, OSER1, GLRB,
CLEC4F, VEGFA, HSPB7, EML4, TAS2R46, OTUD4, TC2N, VSNL1, TEKTL1, OSBPL7, MME, SLC25A33, HGS, TSEN2, BABAM1, SLC35G1, MTHFD1L, RUNDC1, AGAP3, NACC2, LYAR, FBXW2, GARS1, LRRC75B, TRIM2,
LRP3, IVD, CYP4F8, DEF6, ADAMTS3, PLA2G1B, FBXL17, ASF1A, BDKRB2, XPO4, SALL2, HBP1, HTRA3, ETNK1, SUGT1, H2AJ, GBX1, HTR2B, ZDHHC1, IRF9, TMED6, GDAP2, SYNCRIP, SSC4D, MROH6,
PI4K2A, LYSMD1, ABTB1, RBM19, NBEAL2, C19orf81, MEDAG, APOA4, DNAJC25, MTMR3, PC, SEPTIN10, EPHA10, BCL2L15, NFE2L2, PAQR3, ADGRG3, KIAA2013, C1QTNF12

Low expression (475):
TMEM119, TSGA13, SUCO, P4HA1, BPIFA3, PPRC1, AGR3, LRRC8D, FYB2, POLL, TBC1D13, TFCP2L1, NRARP, TSKU, MIS12, FERRY3, OR10W1, CPXM2, PTH, ST6GAL2, SPCS1, CYYR1, CNPY4, RNASE2, MCFD2,
CGREF1, TGFB1, TNFSF4, PARD3B, VANGL1, PIK3C2G, SLC25A42, NANOG, SYT9, HEY1, SIL1, GAMT, REC114, VPS54, FERMT2, MTTP, RRAS, SLC12A7, PHF13, MATN4, FAM229B, SNAI1, MN1, APEX2, TMA7,
DYNLRB2, LIPG, SMC1B, NUBP2, SAYSD1, CCDC117, GIGYF2, ACYP1, SAP30BP, LYPD8, IL27RA, XRCC4, TOE1, COL8A2, PM20D2, TRAPPC14, XYLT2, MCRIP1, UBE2A, CFAP141, BBS4, VPS13C, ATXN7L1, PTGS2, XTBD1,
SLC44A5, FIBIN, ERGIC1, ZNF648, CCNK, BLVRB, RHBDL1, TBXT, PCBP4, TMTC3, SLCO6A1, AFF1, PIANP, C7, PPIL6, SAMD11, WDR26, CYC1, SELENOW, EEF1B2, BTBD7, USP4, SQLE, MAGT1, CPA3,
AKT2, YBX1, STAT6, SETDB2, GPR142, EIF5A, RAB11FIP4, PUSL1, PIGY, RTL6, PHYH, PHYKPL, NME7, RIPK3, DNAJC4, GSTO2, SLC6A20, PDCD1, KCNMB4, ADGRG6, ADAMTS15, RAB1A, LURAP1, TMEM176B, PTK2,
CRIM1, GMEB1, IYD, CYP7B1, EFCAB11, SUPT5H, MFSD11, KIF16B, SNAP29, LRRC38, DYNC2LI1, CAMKK2, TNR, FMO1, ACER3, TRMT44, MERTK, MAMDC2, GRIP1, ZFP92, C14orf119, TRUB1, STX5, RUFY4, SOX18,
UBE2K, RAD51C, CLPS, RAD54L, EGFL7, MADD, TOM1, COL6A2, IL4I1, MORC1, DDB2, TPD52, ACKR2, MYO1B, DNAL4, ZNF25, HOOK1, ATP6V1F, CHMP6, MAST3, ASXL3, THEMIS, SNX6, TICAM1, KRI1,
UPB1, ADIPOQ, FCGR2B, VMAC, CHAC2, RAB11FIP3, CRIP1, MBD6, FREY1, DYM, RBM12B, PTPRN2, PROX1, CALHM2, PRR14, CCDC178, PEA15, PRKG2, SRSF9, TBC1D10C, TMEM38A, HNF4G, BAIAP2, ARMCX2, ANAPC16,
INSC, CNOT6L, LSR, TMEM204, ZNF565, RNF10, COMMD3, TRAFD1, CYP17A1, NECTIN2, RAB33A, NR2C2, LIN37, HEPHL1, PLCZ1, DCTN4, DOHH, SLC25A21, CHD3, HNF1A, TRIM8, NPEPL1, ROPN1L, WDR74, KBTBD7,
NCOA3, ZFP28, ACSS3, ARPC3, LY6G6C, ADAMTS18, VGLL2, PRR23A, CFI, CD300LD, SNAI3, MCM4, KLHDC8B, DVL1, EXTL1, WWP2, CES4A, RRAS2, SNX15, CCDC180, CFAP74, FEM1B, WLS, TAPBPL, SYCE3,
GRN, TNFSF15, ADNP2, SLC25A32, CDK5, VCF1, VPS26A, KHSRP, LECT2, TEPSIN, HPDL, TNNT1, GLI1, MYG1, CCDC28A, CDC42EP4, POP1, FHIP2A, PRSS45P, SH3D19, SCARF1, SEMA6C, RSPH3, GTF3C2, TOLLIP,
C1QTNF2, AMT, LAMP2, HOXD12, CAMSAP2, TMEFF2, POPDC1, ST18, OXCT1, TDRD5, TM9SF3, SLC25A19, NIN, NEURL1B, LYRM4, SAXO5, PMM2, DAPP1, NELL2, ZFP36, ANKS3, OR11H6, CABP5, KRAS, SLC24A3,
CDK5RAP3, SLC26A2, ABL2, PLIN5, GJB4, CBY1, PTGER2, FMNL3, MTFR1L, PKM, COPZ2, TRPS1, ANKRD52, RNF169, NDEL1, OR10Q1, TEX36, COQ4, PDGFC, ZNHIT2, ATP8B1, CHST10, RSPO1, BPIFA2, TSPAN11,
RCOR2, KEL, BORCS5, CCNL1, CHAF1B, C6orf163, NPEPPS, TFAM, FANCD2OS, KBTBD2, FXR2, TBC1D32, PSMG3, SLC9A5, APOLD1, ERP44, PM20D1, NEDD8, KMT5B, MARCHF4, RHAG, PTP4A3, ARHGEF26, CCDC97, ELL3,
SLA, CRYL1, PHETA2, TRPM6, TMED3, VPS52, ANGPTL1, NXPH2, FCF1, EXOSC7, DAB1, BANP, PCGF1, C1orf115, RIN1, SYCP2, IVNS1ABP, CLPX, PRR12, RGL3, MARCHF10, LTK, SEMA3C, WNT6, GNB4,
CDIPT, ANXA13, IHO1, TPST1, HSPA2, SLC1A3, BPIFB2, VAMP4, AAAS, NAGLU, TMED7, CRYM, SDK2, HM13, ZC2HC1B, TMEM52, ETF1, RPRM, QPCT, TAF7L, LRRC10, ARID3B, HEMGN, F13A1, FBXW11,
ATG13, BBS9, EHHADH, RPP25, LRRC36, CD69, NR2F1, NFYB, MYOM3, GABRA1, FGD5, CIMAP1C, ATAD1, TMEM161B, ATG9B, KCTD14, DOLPP1, LRTM1, ADAMTS8, RDH5, SLC8B1, LMAN2L, MRPL35, RIPOR1, OSGEP,
SLC16A13, BRDT, ZFP57, ALG8, GRAMD2A, OSBPL2, TSPAN33, OPLAH, NHLH2, HSPA4, DCTN3, KRT40, FRY, IPO5, ANGPT4, SENP2, SSR4, COMMD10, HSPA1L, PALM, CDK20, RPS15A, ALDH6A1, SLC39A10, RPL3L,
NHLRC2, HACL2, WDR5, PANK1, NOL4, KRT80, CDK17, C9orf43, SLC22A13, VPS37D, ITIH1, CREB3, PTK2B, C1orf174, ADAM10, CYP11A1, EPOR, COL4A1, ASPSCR1, SMPDL3A, GUCY1B1, DCAF7, ST6GALNAC3, ZCCHC9, CCNJ
